PD233788
Homo sapiens, Probes & Drugs

Targets (9):
- ALDH1A1 (aldehyde dehydrogenase 1 family member A1): biochemical pActivity 4.4
- ALOX15 (arachidonate 15-lipoxygenase): biochemical pActivity 4.6
- HPGD (15-hydroxyprostaglandin dehydrogenase): biochemical pActivity 4.65
- KDM4E (lysine demethylase 4E): biochemical pActivity 4.8
- MAPK1 (mitogen-activated protein kinase 1): biochemical pActivity 4.65
- MAPT (microtubule associated protein tau): biochemical pActivity 4.6
- NPC1 (NPC intracellular cholesterol transporter 1): biochemical pActivity 5.55
- RAB9A (RAB9A, member RAS oncogene family): biochemical pActivity 5.5
- SMN1 (survival of motor neuron 1, telomeric): biochemical pActivity 4.95
